microRNA set: detection of hypoxia (GO:0070483)
Species: Rattus norvegicus
Database: miEAA, GO Annotations indirect mature

microRNAs (1):
rno-miR-208a-3p
